GO term: endoplasmic reticulum subcompartment
Species: Aspergillus nidulans FGSC A4
Database: Gene Ontology annotations
Description: A distinct region of the endoplasmic reticulum.
Identifier: GO:0098827
Parent terms: is a organelle subcompartment; part of endoplasmic reticulum
Child terms with annotated genes: endoplasmic reticulum membrane (242); endoplasmic reticulum tubular network (16)
Aspect: cellular component
Evidence codes: IEA electronic annotation

Genes annotated directly (3):
- ANIA_04066 (putative transcription factor SipA3): located in, IEA
- ANIA_04208 (putative sterol o-acyltransferase (APE2)): located in, IEA
- ANIA_06159 (putative diacylglycerol O-acyltransferase (DgaT)): located in, IEA

Further genes annotated to more specific terms (246):
alg10, alg3, alg8, AN5861, ANIA_00315, ANIA_00329, ANIA_00405, ANIA_00417, ANIA_00521, ANIA_00636, ANIA_00650, ANIA_00810, ANIA_00819, ANIA_00834, ANIA_00871, ANIA_00910, ANIA_00918, ANIA_00949, ANIA_00981, ANIA_01076, ANIA_01133, ANIA_01161, ANIA_01382, ANIA_01442, ANIA_01455,
ANIA_01510, ANIA_01525, ANIA_01526, ANIA_01531, ANIA_01593, ANIA_01653, ANIA_01683, ANIA_01771, ANIA_01783, ANIA_01845, ANIA_01933, ANIA_01968, ANIA_01973, ANIA_01989, ANIA_02056, ANIA_02069, ANIA_02140, ANIA_02197, ANIA_02215, ANIA_02333, ANIA_02404, ANIA_02477, ANIA_02688, ANIA_02738, ANIA_02757,
ANIA_02830, ANIA_03043, ANIA_03080, ANIA_03139, ANIA_03177, ANIA_03190, ANIA_03249, ANIA_03424, ANIA_03588, ANIA_03638, ANIA_03807, ANIA_03826, ANIA_03841, ANIA_03948, ANIA_04031, ANIA_04036, ANIA_04071, ANIA_04135, ANIA_04235, ANIA_04287, ANIA_04373, ANIA_04406, ANIA_04441, ANIA_04465, ANIA_04508,
ANIA_04528, ANIA_04589, ANIA_04663, ANIA_04683, ANIA_04726, ANIA_04728, ANIA_04747, ANIA_04754, ANIA_04836, ANIA_04864, ANIA_04947, ANIA_04966, ANIA_04992, ANIA_05000, ANIA_05011, ANIA_05127, ANIA_05152, ANIA_05194, ANIA_05195, ANIA_05346, ANIA_05347, ANIA_05404, ANIA_05585, ANIA_05624, ANIA_05684,
ANIA_05725, ANIA_05736, ANIA_05743, ANIA_05788, ANIA_05819, ANIA_05838, ANIA_05850, ANIA_05862, ANIA_05868, ANIA_05888, ANIA_05900, ANIA_05951, ANIA_06053, ANIA_06136, ANIA_06162, ANIA_06269, ANIA_06286, ANIA_06307, ANIA_06433, ANIA_06435, ANIA_06506, ANIA_06528, ANIA_06589, ANIA_06592, ANIA_06610,
ANIA_06627, ANIA_06628, ANIA_06731, ANIA_06874, ANIA_06973, ANIA_06986, ANIA_06992, ANIA_07165, ANIA_07302, ANIA_07336, ANIA_07338, ANIA_07425, ANIA_07426, ANIA_07472, ANIA_07571, ANIA_07575, ANIA_07650, ANIA_07673, ANIA_07679, ANIA_07715, ANIA_07721, ANIA_07926, ANIA_08117, ANIA_08258, ANIA_08290,
ANIA_08324, ANIA_08488, ANIA_08878, ANIA_08896, ANIA_08907, ANIA_09149, ANIA_09214, ANIA_09275, ANIA_09460, ANIA_09529, ANIA_10118, ANIA_10241, ANIA_10247, ANIA_10261, ANIA_10367, ANIA_10439, ANIA_10452, ANIA_10604, ANIA_10647, ANIA_10701, ANIA_10779, ANIA_10877, ANIA_10984, ANIA_11019, ANIA_11072,
ANIA_11127, ANIA_11133, ANIA_11226, ANIA_11231, ANIA_11234, atg2, atg9, bst1, cdc48, cds1, choA, choC, chs7, clxA, cprA, cwh41, dscA, erf2, erg1, erg2, erg24B, erg4, erg4A, erg9, erv25,
get1, glfB, gmt1, gmt2, gpi10, gpi14, gpi16, gup1, gwt1, hmg1, hrdA, hut1, las21, lcb2, mcd4, mdm12, mmm1, npl4, nte1, pbn1, pfa4, PIG-S, pigc, pmt1, pmt2,
pmt4, pre1, rot1, sar1, SCS3, sec11, sec13, sec16, sec23, sec24, sec31, sey1, sfh5, smp3, sur2, svf1, swf1, tsc10, vma21, yop1, yos9
